GO term: cellular response to indole-3-methanol
Species: Rattus norvegicus
Database: Gene Ontology annotations
Description: Any process that results in a change in state or activity of a cell (in terms of movement, secretion, enzyme production, gene expression, etc.) as a result of an indole-3-methanol stimulus.
Identifier: GO:0071681
Synonyms: cellular response to indole-3-carbinol
Parent terms: is a response to indole-3-methanol; is a cellular response to alcohol; is a cellular response to nitrogen compound
Aspect: biological process
Evidence codes: IEA electronic annotation; ISO sequence orthology; ISS sequence or structural similarity

Genes annotated directly (5):
- Brca1 (BRCA1, DNA repair associated): involved in, ISO
- Cdh1 (cadherin 1): involved in, IEA; ISO
- Ctnna1 (catenin alpha 1): involved in, IEA; ISO
- Ctnnb1 (catenin beta 1): involved in, ISS; ISO
- Jup (junction plakoglobin): involved in, ISO
